Organism: Caenorhabditis elegans
Source: WormEnrichr library GO Molecular Function AutoRIF
Set type: genes linked to the term through PubMed papers that mention both

Genes (22):
bar-1, mdt-15, mom-4, sel-8, aak-2, egl-1, nhr-66, rsa-2, skn-1, crtc-1, nhr-49, sir-2.1, cep-1, lit-1, ceh-23, wrm-1, nhr-25, wdr-46, daf-16, ced-13, pop-1, lin-12

Gene set: transcription coactivator binding (GO:0001223)
